amino acid:monoatomic cation symporter activity
Homo sapiens, Harmonizome dataset GO Molecular Function Annotations 2023

Catalysis of the transfer of a solute or solutes from one side of a membrane to the other according to the reaction: amino acid(out) + cation(out) = amino acid(in) + cation(in). (Gene Ontology, GO_0005416)

Link: http://amigo.geneontology.org/amigo/term/GO:0005416
Set type: molecular function
Association: gene-molecular function associations from curated gene annotations
Measurement: association by literature curation

Genes (10):
- SLC36A1 (solute carrier family 36 member 1)
- SLC25A18 (solute carrier family 25 member 18)
- SLC25A22 (solute carrier family 25 member 22)
- SLC36A2 (solute carrier family 36 member 2)
- SLC38A2 (solute carrier family 38 member 2)
- SLC6A6 (solute carrier family 6 member 6)
- SLC38A1 (solute carrier family 38 member 1)
- SLC38A4 (solute carrier family 38 member 4)
- SLC6A13 (solute carrier family 6 member 13)
- SLC36A3 (solute carrier family 36 member 3)
